# MARK3 human kinase ARCHS4 coexpression

Organism: Homo sapiens
Source: Enrichr library ARCHS4 Kinases Coexp
Set type: genes whose expression correlates most with the named gene across public RNA-seq samples
Resource: http://amp.pharm.mssm.edu/archs4

Genes (299):
PREX1, RPL12P24, RP11-467J12.2, BDP1, ZZEF1, ZNF621, AFF4, TRAK2, RP11-43D4.2, KDM6B, SMG1, RP1-7G5.5, UBR5, ZNF484, TECPR2, SYT14, GSK3B, MED13L, CDC34, ATM, CCDC88A, DPY19L3, DYRK1A, BTNL2, RALGAPB,
PFN1P8, RP11-195C7.3, ARHGAP35, JAK2, RABGAP1, DCAF12, KLK11, CCDC186, B4GALT5, RYBP, CREBBP, MED13, CDK13, KATNAL2, YJEFN3, ZNF519, DAB1, GSPT1, NBPF19, RNF10, NLRP1, RBM17P3, THSD7A, RP11-328L11.1, EZH1,
SLCO3A1, NR2C2, NIBAN1, BNIP3P10, WAPL, AGO4, FBXO7, PICALM, RALGPS2, NIPBL, TRIP12, ARHGEF12, PDE7A, CLMP, SORL1, RBM33, AP000769.1, MKRN1, FBXO11, KMT2A, PPEF1, GPATCH8, ERBIN, MAP4K4, CPLANE1,
ZBTB37, STK11, PCNX1, SNAP91, SPG11, TRAPPC10, DIP2B, ATCAY, DCAF5, RAB11FIP3, RP11-651P23.2, VPS8, STRBP, IQGAP1, GOLGA5P1, XRN1, USP24, KAT2B, C2CD5, TMEM150C, BBC3, WDFY3, WNK1, RBM17P2, AC000041.8,
RP11-195B21.3, DYNC1H1, RBBP6, YPEL4, AHNAK, KAT6A, TNRC6A, TCP11L2, CHD2, MXI1, AKAP13, SPEN, DIP2A, DAPK1, UBE3A, RP11-138C24.2, TSPO2, ZSWIM8, SNX13, PTPRJ, SFPQ, ZNF609, FAM13B, DDX17, CNTNAP3,
BNIP3L, POLR2J3, WAC, KDM4B, USP32, RP13-638C3.6, UHRF2P1, SFSWAP, DNAJC13, VPS13C, NPIPB5, TAOK1, FOXO4, CHD6, DIS3L2, UBAP1L, MBD5, CHD3, RPS20P15, ATP5MC2P3, PEAK1, RELCH, BRWD1, PURB, EPB41,
NAP1L5, ITSN2, IGF2R, HDAC1P2, SETX, DNM1L, WDR26, SNCA, PHB1P19, BLTP1, MARF1, ACSF3, YBX3, RP11-566K19.9, SOS2, ARPP21, PHF20L1, TENT5C, MECP2, HUWE1, SLC4A7, SPTA1, NSD1, SMARCA2, ZNF696,
SHOC1, MYCBP2, ASH1L, HECTD1, ERMAP, CHST12, ZEB2, TRIM58, USP7, HECTD4, RAB15, MARCHF8, RNF169, GTPBP2, XPO7, AKAP8L, PNISR, KIF21B, RIOK3, EXD2, VPS13B, DNAJB13, UNC79, UBE2H, PRRC2C,
INTU, VPS13D, RAPGEF2, PCSK7, ANKRD50, RCOR1, PHF14, ZFAND3, SPAG9, NFAT5, ADD1, RP11-280O24.3, TNFRSF25, DMXL2, SLC25A37, DNAJB14, PRRC2B, FKBP4P1, FECH, SMCHD1, TP53BP2, DOCK11, JMJD1C, CLIP1, ROCK1,
LSM14B, OGA, DDX60L, HEMGN, TMCC2, USP15, ADIPOR1, NCOA2, MACF1, FBXO25, IBA57, NFIB, TRIM10, PHF21A, BNIP3P13, NATD1, ELF2, UTRN, MCL1, EPHB3, KIAA1549, CHD8, MRPL37P1, FMR1, ALAS2,
GLRA2, SRRM2, OSBP2, MTMR3, SYNE2, RBM5, HERC1, FLRT3, MTF2, RBM38, FOXO3, EPB42, H2AZ2, LYST, BOD1L1, CFLAR, PPP2R3A, SLC37A3, KMT2C, SYNE1, BRWD3, DICER1, FBXO9, YOD1, UBR4,
RANBP10, SPTB, PIK3C3, LRRK2, ANK1, KMT2D, DNAJC19P5, HNRNPUL2, USP12, EP300, HNRNPA3P5, ATG2B, RP11-274B21.1, UBXN6, BNIP3P18, KDM7A, PPP1R13B, SFT2D2, N4BP1, CNOT3, RBM43P1, TMEM270, SSH2, PFN1P2
